Organism: Mus musculus
Source: Mouse Genome Informatics, Mammalian Phenotype annotations of single-gene genotypes

Genes whose perturbation gives this phenotype (6):
- Pik3c2a (phosphatidylinositol-4-phosphate 3-kinase catalytic subunit type 2 alpha): Pik3c2a<tm1Bvan>/Pik3c2a<+> PMID:26109204
- Agbl4 (ATP/GTP binding protein-like 4): Agbl4<Tn(pb-Act-RFP)1.080115015-HRAZhu>/Agbl4<Tn(pb-Act-RFP)1.080115015-HRAZhu> PMID:25332286
- Rabggta (Rab geranylgeranyl transferase, a subunit): Rabggta<gm>/Rabggta<gm> PMID:8490171
- Wdr1 (WD repeat domain 1): Wdr1<rede>/Wdr1<rede> PMID:17515402
- Itga2b (integrin alpha 2b): Itga2b<tm1Tlr>/Itga2b<tm1Tlr> PMID:10942384
- Abcg5 (ATP binding cassette subfamily G member 5): Abcg5<trac>/Abcg5<trac> PMID:19846887

Further genes annotated to more specific terms (3):
- Nbeal2 (neurobeachin-like 2)
- Zfp385a (zinc finger protein 385A)
- Zfpm1 (zinc finger protein, multitype 1)

Phenotype: abnormal platelet alpha-granule morphology
any structural anomaly of the most abundant secretory organelle found in blood platelets, and which store adhesive molecules such as von Willebrand factor and fibrinogen, growth factors and inflammatory and angiogenic mediators, which play crucial roles in inflammatory responses and tumor genesis
Identifier: MP:0014060
Synonyms: abnormal platelet alpha granule morphology
Parent terms: is a abnormal platelet morphology; is a abnormal intracellular organelle morphology
Child terms with annotated genes: abnormal platelet alpha-granule number (5)
